Set: Convex nasal bridge
Species: Homo sapiens
Database: Enrichr library DisGeNET
Set type: genes associated with a disease
Resource: https://www.disgenet.org

Genes (84):
AFF2 ALX4 ARVCF ARX ATIC ATPAF2 BCOR CASK CEP152 CKAP2L COLEC11 COMT EBF3 EBP ECE1 EDN3 EDNRB ERCC1 ERCC6 EXT2 FBN1 FGFR2 FGFR3 GP1BB HERC1
HIRA HIVEP2 HSPG2 IGBP1 JMJD1C KANSL1 KAT6A KAT6B KIFBP MED12 MGAT2 NBN NDE1 NHS NSDHL ORC6 OTUD6B PAX3 PCNT PDGFRB PHF21A POLR1A PRKD1 RAB3GAP2 RARS2
RB1 RECQL4 RELN RREB1 SATB2 SEC23A SEC24C SF3B4 SH2B1 SIM1 SIN3A SMAD4 SMC1A SMC3 SNAP29 SOX10 SOX18 SPECC1L SPRTN TAF6 TBCK TBX1 TCF4 TMEM237 TWIST1
TXNL4A UFD1 UNC80 UPF3B VPS13B XRCC4 ZDHHC9 ZNF335 ZNF81
